Nuclear replisome
Homo sapiens, Enrichr library Jensen COMPARTMENTS

Set type: proteins located in a subcellular compartment
Resource: http://compartments.jensenlab.org/

Genes (17):
CHRAC1, MCM3, POLA1, POLA2, POLD1, POLD3, POLD4, POLE, POLE2, POLE3, POLE4, PRIM1, PURA, PURB, RPA1, RPA2, RPA3
